Gene set: proteasomal protein catabolic process (GO:0010498)
Species: Danio rerio
Database: FishEnrichr library GO Biological Process GeneRIF Predicted zscore
Set type: genes predicted for the term from their co-expression with genes already linked to it

Genes (100):
- tnpo2a (transportin 2a)
- ddx39ab (DExD-box helicase 39Ab)
- tjp3 (tight junction protein 3)
- foxh1 (forkhead box H1)
- rac1a (Rac family small GTPase 1a)
- sox19b (SRY-box transcription factor 19b)
- dhx16 (DEAH-box helicase 16)
- sall4 (spalt-like transcription factor 4)
- cdt1 (chromatin licensing and DNA replication factor 1)
- sass6 (SAS-6 centriolar assembly protein)
- gdf3 (growth differentiation factor 3)
- hmmr (hyaluronan mediated motility receptor)
- dtl (denticleless E3 ubiquitin protein ligase adapter)
- lmo7b (LIM domain 7b)
- dvl2 (dishevelled segment polarity protein 2)
- smad5 (SMAD family member 5)
- mylipa (myosin regulatory light chain interacting protein a)
- ror2 (receptor tyrosine kinase-like orphan receptor 2)
- anln (anillin, actin binding protein)
- ccnb1 (cyclin B1)
- cdc25b (cell division cycle 25B)
- sox11b (SRY-box transcription factor 11b)
- kif11 (kinesin family member 11)
- ca15b (carbonic anhydrase 15b)
- slc25a25a (solute carrier family 25 member 25a)
- nucleolin (nucleolin multifunctional protein)
- snu13b (SNU13 homolog, small nuclear ribonucleoprotein b (U4/U6.U5))
- bmp15 (bone morphogenetic protein 15)
- znf574 (zinc finger protein 574)
- aspm (assembly factor for spindle microtubules)
- hcfc1a (host cell factor C1a)
- brd2a (bromodomain containing 2a)
- buc (bucky ball)
- cyp11a1.1 (cytochrome P450 family 11 subfamily A member 1, tandem duplicate 1)
- tbp (TATA box binding protein)
- uhrf1 (ubiquitin-like with PHD and ring finger domains 1)
- chd7 (chromodomain helicase DNA binding protein 7)
- aurka (aurora kinase A)
- irag2 (inositol 1,4,5-triphosphate receptor associated 2)
- chd8 (chromodomain helicase DNA binding protein 8)
- ncapd2 (non-SMC condensin I complex, subunit D2)
- ezh2 (enhancer of zeste 2 polycomb repressive complex 2 subunit)
- ctcf (CCCTC-binding factor (zinc finger protein))
- atp2b1a (ATPase plasma membrane Ca2+ transporting 1a)
- elavl2 (ELAV like RNA binding protein 2)
- plk1 (polo-like kinase 1 (Drosophila))
- unga (uracil DNA glycosylase a)
- pou5f3 (POU domain, class 5, transcription factor 3)
- epb41l5 (erythrocyte membrane protein band 4.1 like 5)
- ctnna1 (catenin alpha 1)
- cnot8 (CCR4-NOT transcription complex, subunit 8)
- gdf9 (growth differentiation factor 9)
- desi2 (desumoylating isopeptidase 2)
- nusap1 (nucleolar and spindle associated protein 1)
- cdk9 (cyclin dependent kinase 9)
- prmt6 (protein arginine methyltransferase 6)
- nanog (nanog homeobox)
- ttk (ttk protein kinase)
- smarca4a (SWI/SNF related BAF chromatin remodeling complex subunit ATPase 4a)
- cep290 (centrosomal protein 290)
- ncaph (non-SMC condensin I complex, subunit H)
- top2a (DNA topoisomerase II alpha)
- dkc1 (dyskerin pseudouridine synthase 1)
- dnmt1 (DNA methyltransferase 1)
- tor1 (torsin family 1)
- cetn4 (centrin 4)
- axin1 (axin 1)
- atp2c1 (ATPase secretory pathway Ca2+ transporting 1)
- racgap1 (Rac GTPase activating protein 1)
- ctnnb2 (catenin, beta 2)
- micall2a (mical-like 2a)
- eomesa (eomesodermin homolog a)
- esco2 (establishment of sister chromatid cohesion N-acetyltransferase 2)
- ninl (ninein-like)
- ssrp1a (structure specific recognition protein 1a)
- caprin2 (caprin family member 2)
- ippk (inositol-pentakisphosphate 2-kinase)
- llgl1 (LLGL scribble cell polarity complex component 1)
- ctsba (cathepsin Ba)
- acvr1l (activin A receptor, type 1 like)
- mid1ip1l (MID1 interacting protein 1, like)
- slc16a3b (solute carrier family 16 member 3b)
- larp7 (La ribonucleoprotein 7, transcriptional regulator)
- piwil2 (piwi-like RNA-mediated gene silencing 2)
- ahctf1 (AT-hook containing transcription factor 1)
- avd (avidin)
- cdh1 (cadherin 1, type 1, E-cadherin (epithelial))
- pip5k1aa (phosphatidylinositol-4-phosphate 5-kinase, type I, alpha, a)
- asz1 (ankyrin repeat, SAM and basic leucine zipper domain containing 1)
- jmjd6 (jumonji domain containing 6, arginine demethylase and lysine hydroxylase)
- bmb (brambleberry)
- ccnb2 (cyclin B2)
- vox (ventral homeobox)
- epcam (epithelial cell adhesion molecule)
- pak4 (p21 protein (Cdc42/Rac)-activated kinase 4)
- tmprss4a (transmembrane serine protease 4a)
- ccne1 (cyclin E1)
- brca2 (BRCA2 DNA repair associated)
- lnx2b (ligand of numb-protein X 2b)
- micall2b (mical-like 2b)
